Organism: Homo sapiens
Source: Human Reference Atlas ASCT+B tables
Organ: placenta full term
References: PMID:1697563

Gene markers (1):
- NCAM1 (neural cell adhesion molecule 1)

Cell type: uterine NK cell, placenta full term
Located in: endometrial stroma
